# metal-dependent deubiquitinase activity

Organism: Saccharomyces cerevisiae S288C
Source: Gene Ontology annotations
Aspect: molecular function
Evidence codes: IBA biological aspect of ancestor; IDA direct assay; IMP mutant phenotype

An metal-dependent isopeptidase activity that cleaves ubiquitin from a target protein to which it is conjugated.

Genes annotated directly (2):
- RPN11 (proteasome regulatory particle lid subunit RPN11): enables, IMP PMID:12183636; IMP PMID:12353037; IDA PMID:25389291; IBA
- RRI1 (COP9 signalosome catalytic subunit RRI1): enables, IBA

Identifier: GO:0140492
Synonyms: metal-dependent ubiquitin-like hydrolase activity; metal-dependent ubiquitinyl-like hydrolase activity
Parent terms: is a metallopeptidase activity; is a deubiquitinase activity
